Disease: autosomal recessive intellectual developmental disorder 68
Species: Mus musculus
Database: Alliance of Genome Resources disease annotations
Description: An autosomal recessive intellectual developmental disorder that has material basis in homozygous mutation in the TRMT1 gene on chromosome 19p13.
Identifier: DOID:0081229
Synonyms: mental retardation, autosomal recessive 68; MRT68; TRMT1-related condition
Parent terms: is a autosomal recessive intellectual developmental disorder
Evidence codes: IEA electronic annotation

Associated genes (1):
- Trmt1 (tRNA methyltransferase 1): implicated via orthology, IEA based on TRMT1 (Hsa)
